Gene list: 15520171-SuppTable1
Species: Homo sapiens
Database: Harmonizome dataset GeneSigDB Published Gene Signatures
Study: PMID:15520171
Link: http://genesigdb.org/genesigdb/signaturedetail.jsp?signatureId=15520171-SuppTable1
Set type: PubMedID
Association: gene-PubMedID associations by PubMedID of publication reporting gene signature
Measurement: association by data aggregation

Genes (38):
- RPS27A (ribosomal protein S27a)
- CA9 (carbonic anhydrase 9)
- PRDX3 (peroxiredoxin 3)
- ENO1 (enolase 1)
- ITM2A (integral membrane protein 2A)
- MAPK13 (mitogen-activated protein kinase 13)
- ARPC4 (actin related protein 2/3 complex subunit 4)
- SLC16A5 (solute carrier family 16 member 5)
- RRM2 (ribonucleotide reductase regulatory subunit M2)
- BDH1 (3-hydroxybutyrate dehydrogenase 1)
- ASL (argininosuccinate lyase)
- SEPHS1 (selenophosphate synthetase 1)
- CAPZA2 (capping actin protein of muscle Z-line subunit alpha 2)
- MRPS27 (mitochondrial ribosomal protein S27)
- VIL1 (villin 1)
- MAP2K5 (mitogen-activated protein kinase kinase 5)
- ECI2 (enoyl-CoA delta isomerase 2)
- SERPINB1 (serpin family B member 1)
- HDAC3 (histone deacetylase 3)
- LDHA (lactate dehydrogenase A)
- YWHAQ (tyrosine 3-monooxygenase/tryptophan 5-monooxygenase activation protein theta)
- AP2B1 (adaptor related protein complex 2 subunit beta 1)
- PRDX2 (peroxiredoxin 2)
- PCBP2 (poly(rC) binding protein 2)
- ARL4C (ARF like GTPase 4C)
- ATXN10 (ataxin 10)
- RPSA (ribosomal protein SA)
- PNPLA4 (patatin like domain 4, phospholipase and triacylglycerol lipase)
- ACTR1A (actin related protein 1A)
- MAPK3 (mitogen-activated protein kinase 3)
- HUWE1 (HECT, UBA and WWE domain containing E3 ubiquitin protein ligase 1)
- SLC25A5 (solute carrier family 25 member 5)
- UQCR11 (ubiquinol-cytochrome c reductase, complex III subunit XI)
- BCKDHA (branched chain keto acid dehydrogenase E1 subunit alpha)
- GSTM3 (glutathione S-transferase mu 3)
- ARL3 (ARF like GTPase 3)
- ALDOA (aldolase, fructose-bisphosphate A)
- BIRC5 (baculoviral IAP repeat containing 5)
